Compound: Aripiprazole
Species: Homo sapiens
Database: DSigDB
Evidence: PubChem bioassay activity

Targets (18):
- APAF1 (apoptotic peptidase activating factor 1)
- DRD1 (dopamine receptor D1)
- DRD2 (dopamine receptor D2)
- DRD3 (dopamine receptor D3)
- GNA15 (G protein subunit alpha 15)
- HTR1A (5-hydroxytryptamine receptor 1A)
- HTR1B (5-hydroxytryptamine receptor 1B)
- HTR1D (5-hydroxytryptamine receptor 1D)
- HTR2A (5-hydroxytryptamine receptor 2A)
- HTR2C (5-hydroxytryptamine receptor 2C)
- MAP3K3 (mitogen-activated protein kinase kinase kinase 3)
- MAP4K2 (mitogen-activated protein kinase kinase kinase kinase 2)
- MDM2 (MDM2 proto-oncogene)
- MDM4 (MDM4 regulator of p53)
- PLA2G7 (phospholipase A2 group VII)
- RGS4 (regulator of G protein signaling 4)
- TAAR1 (trace amine associated receptor 1)
- TDP1 (tyrosyl-DNA phosphodiesterase 1): Potency 14.581 uM; Potency 16.3601 uM
